PMC8986528-41586 2022 4598 MOESM11 ESM.xlsx-Extended Data Fig 6l-NOL9 KD Upreg AR
Homo sapiens, Enrichr library Rummagene transcription factors

Study: PMC8986528
Set type: gene sets mined from supplementary tables of open-access papers
Resource: https://rummagene.com/

Genes (158):
ACE2, ADAM12, ADAMTS16, ADAMTS18, ADM, AKAP12, ALDH1A2, ALPK2, ANGPT2, ANKRD1, ANXA3, ARID5B, BCL2, BEST1, BMP5, BMPER, C1QTNF1, C2CD4A, CACNA1C, CACNG5, CALCA, CCBE1, CCN2, CDH1, CDH10,
CDK15, CDX2, CEMIP, CFAP61, CLIC5, CLSTN2, COL12A1, COL8A1, CPED1, CRIM1, CRTAC1, CUX2, CXCR4, CYP4X1, DHRS2, DKK1, DLL4, DUSP4, DUSP6, EDN1, EGR1, EGR3, ENC1, ETV1, ETV4,
ETV5, FAT3, FGF13, FILIP1L, FLT1, FOLH1, FOLH1B, FOS, FOSL1, FOXB1, FOXQ1, FREM1, FREM2, GADL1, GATA6, GDF15, GDNF, GLDN, GPRC5A, GREM2, GRM3, HOXA10, HOXA3, HOXA4, HOXA5,
HOXB5, HOXB6, HOXC6, IGFBP3, IGFBP7, IL15, INSM1, LBH, LGALS9, LGALS9B, LGALS9C, LGR5, LRRTM3, LTC4S, LUZP2, MAFF, MAP3K7CL, MINDY3, MME, MSX2, MYOD1, MYOM2, NEFH, NEFM, NGF,
NHLH2, NLRC5, NMRK2, NPTX2, NTF3, NTNG1, NTRK1, NWD2, PCDH10, PDE4B, PDE7B, PDLIM3, PEAR1, PHLDA2, PIK3R5, PLXNA4, PMAIP1, PRDM1, PRDM16, PTF1A, RARB, RASEF, RASGRF1, RASSF9, RBMS3,
RCAN1, RGS4, RNF43, RPRM, SALL4, SCHIP1, SELENOP, SEMA3C, SGK1, SHC2, SLC13A4, SLC2A14, SLC2A3, SLC7A8, SMPD3, SNAI2, SOX11, SPRY4, STMND1, STRA6, SYNPO2, THBS1, TLL1, TLR3, TMEM132E,
TRAPPC3L, TRIM7, TRPM3, TUBA8, VSNL1, VWA2, ZDHHC15, ZNF608
